Organism: Mus musculus
Source: miEAA, GO Annotations indirect mature

microRNAs (14):
mmu-miR-149-5p, mmu-miR-15a-5p, mmu-miR-181a-5p, mmu-miR-193b-3p, mmu-miR-221-3p, mmu-miR-222-3p, mmu-miR-302c-3p, mmu-miR-30e-5p, mmu-miR-466f-3p, mmu-miR-466n-3p, mmu-miR-467f, mmu-miR-664-3p, mmu-miR-669m-3p, mmu-miR-9-5p

microRNA set: negative regulation of reproductive process (GO:2000242)
